# tail-anchored membrane protein insertion into ER membrane

Organism: Canis lupus familiaris
Source: Gene Ontology annotations
Aspect: biological process
Evidence codes: IBA biological aspect of ancestor; IEA electronic annotation

A process of protein insertion into the endoplasmic reticulum (ER) membrane in which a tail-anchored (TA) transmembrane protein is incorporated into an endoplasmic reticulum (ER) membrane. TA transmembrane protein, also named type II transmembrane proteins, contain a single C- terminal transmembrane region.

Genes annotated directly (1):
- GET1 (guided entry of tail-anchored proteins factor 1): involved in, IEA; IBA

Genes annotated directly: involved in, IBA (5):
- LOC481017 (ER membrane protein complex subunit 2-like)
- EMC8 (ER membrane protein complex subunit 8)
- EMC9 (ER membrane protein complex subunit 9)
- MMGT1 (membrane magnesium transporter 1)
- EMC2 (ER membrane protein complex subunit 2)

Genes annotated directly: involved in, IBA; IEA (5):
CAMLG, EMC3, EMC6, GET3, UBL4A

Genes annotated directly: involved in, IEA (4):
SGTA, BAG6, GET4, EMC4

Identifier: GO:0071816
Synonyms: protein insertion of tail-anchored membrane proteins into ER membrane; tail-anchored membrane protein insertion into endoplasmic reticulum membrane; type II transmembrane protein insertion into ER membrane
Parent terms: is a protein insertion into ER membrane
